# negative regulation of mRNA metabolic process

Organism: Bos taurus
Source: Gene Ontology annotations
Aspect: biological process
Evidence codes: IEA electronic annotation

Any process that stops, prevents or reduces the frequency, rate or extent of mRNA metabolic process.

Genes annotated directly (1):
- PTBP1 (polypyrimidine tract binding protein 1): involved in, IEA

Further genes annotated to more specific terms (55):
- ADARB2 (adenosine deaminase RNA specific B2 (inactive))
- ANGEL2 (angel homolog 2)
- AXIN2 (axin 2)
- C1QBP (complement C1q binding protein)
- CRYZ (crystallin zeta)
- CSDE1 (cold shock domain containing E1)
- DHX34 (DExH-box helicase 34)
- DHX9 (DExH-box helicase 9)
- DND1 (DND microRNA-mediated repression inhibitor 1)
- E2F1 (E2F transcription factor 1)
- ELAVL1 (ELAV like RNA binding protein 1)
- ELAVL4 (ELAV like RNA binding protein 4)
- FAM76B (family with sequence similarity 76 member B)
- FXR1 (FMR1 autosomal homolog 1)
- HNRNPAB (heterogeneous nuclear ribonucleoprotein A/B)
- HNRNPD (heterogeneous nuclear ribonucleoprotein D)
- IGF2BP1 (insulin like growth factor 2 mRNA binding protein 1)
- IGF2BP3 (insulin like growth factor 2 mRNA binding protein 3)
- IKBKE (inhibitor of nuclear factor kappa B kinase subunit epsilon)
- LARP1 (La ribonucleoprotein 1, translational regulator)
- LRPPRC (leucine rich pentatricopeptide repeat containing)
- MEIOC (meiosis specific with coiled-coil domain)
- METTL14 (methyltransferase 14, N6-adenosine-methyltransferase non-catalytic subunit)
- NICOL1 (NELL2 interacting cell ontogeny regulator 1)
- NOCT (nocturnin)
- NRDE2 (NRDE-2, necessary for RNA interference, domain containing)
- PABPC1 (poly(A) binding protein cytoplasmic 1)
- PCBP4 (poly(rC) binding protein 4)
- PRRC2A (proline rich coiled-coil 2A)
- QKI (QKI, KH domain containing RNA binding)
- RBM20 (RNA binding motif protein 20)
- RBM47 (RNA binding motif protein 47)
- RBMXL2 (RBMX like 2)
- RNPS1 (RNA binding protein with serine rich domain 1)
- SAP18 (Sin3A associated protein 18)
- SRSF10 (serine and arginine rich splicing factor 10)
- SRSF12 (serine and arginine rich splicing factor 12)
- SRSF6 (serine and arginine rich splicing factor 6)
- SRSF7 (serine and arginine rich splicing factor 7)
- SYNCRIP (synaptotagmin binding cytoplasmic RNA interacting protein)
- TARDBP (TAR DNA binding protein)
- TENT4A (terminal nucleotidyltransferase 4A)
- TENT4B (terminal nucleotidyltransferase 4B)
- TENT5B (terminal nucleotidyltransferase 5B)
- TENT5C (terminal nucleotidyltransferase 5C)
- TENT5D (terminal nucleotidyltransferase 5D)
- THRAP3 (thyroid hormone receptor associated protein 3)
- TIRAP (TIR domain containing adaptor protein)
- TRAF2 (TNF receptor associated factor 2)
- TRAF3IP2 (TRAF3 interacting protein 2)
- TRAF5 (TNF receptor associated factor 5)
- VIP (vasoactive intestinal peptide)
- YBX1 (Y-box binding protein 1)
- ZC3H14 (zinc finger CCCH-type containing 14)
- ZFP36 (ZFP36 ring finger protein)

Identifier: GO:1903312
Synonyms: down regulation of mRNA metabolic process; down regulation of mRNA metabolism; down-regulation of mRNA metabolic process; down-regulation of mRNA metabolism; downregulation of mRNA metabolic process; downregulation of mRNA metabolism
Parent terms: is a negative regulation of RNA metabolic process; is a regulation of mRNA metabolic process
Regulates: negatively regulates mRNA metabolic process
Child terms with annotated genes: negative regulation of mRNA processing (11); negative regulation of mRNA modification (1); negative regulation of mRNA catabolic process (45)
